Carotid stenosis
Homo sapiens, miEAA, MNDR precursor

microRNAs (6):
hsa-mir-145 hsa-mir-17 hsa-mir-18a hsa-mir-20a hsa-mir-221 hsa-mir-222
